H3K27me3 ES-Bruce4 mm9
Mus musculus, Enrichr library ENCODE Histone Modifications 2015

Set type: genes marked by a histone modification in a cell type, from ChIP-seq
Resource: http://genome.ucsc.edu/ENCODE/downloads.html

Genes (1999):
Rgma, Rflnb, Zmynd15, Slc7a14, Scrt2, Gpr150, Nkx2-9, Npr2, Marchf4, Mir124a-3, A330041J22Rik, Gatm, Foxj2, Runx1t1, Hoxa5, Cpne2, Shisa6, Twist1, Sp9, Zic4, Pygo1, Ca10, Foxc2, Zbtb7c, Limch1,
Hoxc4, Six3os1, Hs6st3, Pax3, Gjb2, Cuedc1, Tmem132b, Dock2, Ddx4, Dusp2, Otx2os1, Ecel1, Kcnk9, Med12l, Hs3st3a1, Marchf3, Aga, 1600029O15Rik, Shc3, Il4ra, Prdm12, Rnf152, Igf2, Atp1a3, Hoxd11,
Sox18, Lingo2, Eya4, F930015N05Rik, Ndnf, Dio3os, Wipf1, Fzd8, Pnma3, Maml3, Mir503hg, Mafb, Camk2b, Dnm1, Cdh22, Klhl14, Morc4, Slc35a3, Mir3093, Selenon, Zfp608, Mir1247, Oasl1, Igdcc3, Slc44a5,
Cdh11, Zfhx4, Patl2, Ak5, Kif21b, Stat5b, Nkx2-3, Tsc22d3, Kcnk12, Zfp516, Vstm4, Ttc39c, Six2, Kcnk15, Fgf18, Pdgfra, Pbx3, Gja3, Wnt2b, Slc24a4, Gata4, Ccser1, Anks6, Me3, Pde1b,
Kcnq4, Mapk8, Hs3st3b1, Ntrk3, Hunk, Dlgap2, Rmst, Tll1, Pax1dt, Myo16, Adgrg6, Nfatc1, Clcf1, St8sia1, Ildr2, Pyy, Cntfr, Ednrb, E030013I19Rik, Nbl1, Abcb4, 1700046C09Rik, Tgfb2, Arsb, Dgki,
Tfap2e, Grb10, Klhl15, Farp1, Otop3, Or52e7, Tmprss2, 2810459M11Rik, Kcnk4, C1ql4, Wnt5b, Isl1, Tiam2, Cpne5, Grm8, Edaradd, Meis2, Npr1, Ascl2, Baiap2, Trabd2b, Dyrk2, Gm16675, Parva, AI593442,
Auts2, Epha8, Cyp1b1, Me1, Galnt3, Slc25a21, Igfbp5, Bicc1, AI854703, Smpd3, Serinc2, Svep1, S1pr5, St3gal4, Chl1, Cox7b2, Mir9-3, Id3, Atp6v1c2, Hcn4, Slitrk3, Nrbp2, Egflam, Rbm20, Fmnl1,
Dmrta1, Ffar4, St8sia6, Mir1903, Nell2, Phf19, Gata3, Sgo2b, Rab20, Lypd4, Brsk2, Slc5a1, Hba-x, Fgf3, Lhx3, Samd4, Pitx1, Sema6a, Dhrs9, Scube2, Foxq1, BC061194, Kcnv1, Maf, Pparg,
Matn4, Ca14, Rhcg, 1810019D21Rik, Syt16, Htr7, Hoxc6, Alx1, Fgf15, Itpr2, Adamts2, Gsta2, Foxl2os, Tnfaip8l3, 2610316D01Rik, Adamts18, Rtl4, Cftr, Gata3os, Zic1, Pcdhgb1, Fam163a, Mfsd2a, Gria3, Tmem163,
Pard3b, Nicol1, Gm16596, Pdlim2, Serpine2, Abhd6, Otx1, Kcnk2, Spata18, Slc9a2, Cacna2d3, D930020B18Rik, 4930426D05Rik, Arhgap10, Barx1, Ephb2, Gcnt4, Fgf5, Cd70, Rfxap, Ramp2, 4930426L09Rik, P2ry2, Ube2j1, Entrep1,
Hoxd1, Hapln4, Loricrin, Kctd1, Marchf10, Adarb2, Mir100hg, Fbn1, Arsj, Medag, Sidt1, Vwa5b2, Hid1, 2210416O15Rik, Pde8a, Mab21l1, Fezf2, Fgf2, Edil3, LHFP, Trpm6, Vipr2, Dlx1, Nphs2, Rgs7,
Nog, Sort1, Gm4861, Fat4, Fam184a, Kcna3, Ppm1e, Nkx2-5, Kcng2, Grip1, Skor2, Pgcka1, B130024G19Rik, Ccnd2, Epha5, Podxl, Fign, BC021891, Zfp800, Lhx5, Ache, Sin3b, Tmem200c, Syt12, Fzd3,
Ajap1, 5730488B01Rik, Bcl11a, Tnfrsf19, Tnik, Tlcd4, Pcdha4b, Hectd2, Oxtr, Hecw2, Tfap2a, Kdr, Gabbr2, Lats2, Cds1, Pcdhac2, Hoxc10, Tmem121b, Foxd2, Optc, Cep85l, Kcnj11, Prr18, Emilin2, Gm14858,
Ovol1, Heyl, Id2, Drgx, Vav3, 4930581F22Rik, Doc2a, Atxn1, Slc1a2, Lhx8, Pvalb, 4931419H13Rik, Gm14204, Gucy2e, Zfp641, Vax1, Tdrd1, Slc22a3, 9330111N05Rik, Mest, Hoxa4, Ephx4, Prdm8, Cbr3, Foxe3,
Slc16a11, Pced1b, Dennd5a, Hmga2, Gpr153, Fgf20, Sgpp2, AW011738, Kcnc1, Snph, Ism1, Rgs11, Hoxb13, Alcam, Pebp4, Rad51ap2, Prkd1, Gem, Adam11, Pcdhb1, C1ql1, Lrrc7, Dusp8, Cbln4, Grik1,
Grid1, Notum, Foxc1, Marveld3, Arfgef3, Krt83, Ctxnd1, Adora1, Kcnq1, Arnt2, Tmem200b, Lbx1, H2-Q1, Creb5, Cnfn, Slc1a1, Cgas, Ptchd1, TMEM28, Scn1b, Neurod1, Ptprj, Tlx3, Erbb4, Mir1900,
Klhdc8a, Kcp, Lrp1b, Nt5e, Cwh43, Kif26b, Adamts3, Rims4, Gdf7, Col25a1, Ntrk1, Mal, Egr4, Rnf130, Sgcz, Pacsin1, Cpe, Fgf11, Pear1, Msi1, Plekhh3, Sdk1, Shc4, Mmp16, Spata22,
Elmod1, Kcnh1, Hoxd10, Rap1gap2, Efna3, Abhd15, Dmrtc2, Pou4f2, Bmp2, Fam89a, 4833428L15Rik, Plpp4, Alox15, Gab2, Cd209a, Klhl40, 4930599N23Rik, Dclk3, Ptprt, Ncmap, A930003O13Rik, Htr1b, Calcrl, Neurog2, Foxa1,
Evx1, Znrf4, Zeb2os, Pllp, 1700125G02Rik, Rbm24, Or2b4, Aldh1a2, App, Ntrk2, Mesp1, Grik4, Trim47, Lhfpl4, Bmpr1b, Clip1, Wnt10b, Pcdhb19, Igf2r, Klhl2, Lvrn, Chd3, Cttnbp2, Ihh, Cadps2,
Cbln2, Cyp24a1, Mab21l2, Reep1, Trhde, Rtn4r, Shisa9, Zar1, Cdh2, Sox3, Lrrtm1, Shisal2b, Mir137, Mir196b, Samd14, Prrx1, Lhx4, Arhgef28, Sstr4, Cnih2, Vsnl1, C1qtnf4, Lhx1os, Foxd2os, Fhdc1,
Prickle1, Trpc3, Cdc42ep1, Adamts5, Adamts1, Prob1, Tspan18, E2f6, Neurog1, Zeb1os1, Tm6sf1, Tlx1, Syndig1, 9130024F11Rik, Dgkk, Hoxa10, Mir449c, Lrrc26, Ccr10, Tacr1, Penk, Wnt9a, Clec2l, Wnt7a, Foxg1, Lipk,
Gm11190, 4930443O20Rik, Pcdha11, Ptger3, Spsb1, Smarca2, Kcns1, Myzap, AIM1, Mark1, Npas3, Fmo9, Dmrtb1, Rims1, Trim58, Dhh, Gprin1, Mir125b-1, Filip1, 6530402F18Rik, Lhfpl2, Plec, Gng4, Tmem171, Kcnk10,
Foxd1, Grin2c, Hlx, Cnnm1, Adra2b, Pcdhb18, Cadm4, Hoxc8, Snx7, Tbc1d1, Septin9, Sema4f, AI504432, Myef2l, Tulp4, Batf3, Unc5c, Insrr, Lyzl4, Hoxb7, Npy, Rbfox3, Phactr2, Igf2os, Gabrr1,
Wnt6, Irx3, Gpm6b, Plppr5, Corin, Shtn1, Igf2bp3, Hrh3, Mrc2, Nwd2, Gsc2, Cpeb1, Phactr3, Nptx2, Camk2n1, Stum, Barhl1, Adgra2, Gad1os, Grb14, Kcna1, Dlgap4, Sox7, Adam12, Dlgap3,
Adad1, Trpv4, Rasd2, Rax, Celf4, Htr1a, Cyp26a1, Rgs10, Nlgn1, a, Siah2, Prr16, Ftdc2, Sorcs1, Ap1b1, Lrrn2, Atp2b3, Tbx15, Cdc14b, AI854517, Kcnq2, Gkap1, Pcdhgb5, Gm2061, Mnx1,
Aqp5, Pde10a, Ppl, Liat1, Trp73, Syn2, Arhgef40, Prdm13, Pfkfb3, Hoxa6, Foxb2, Col14a1, Cacna1h, Sphk1, Kif1a, Zhx1, Slc41a2, Fam246a, H2-K1, Chrna7, Necab2, Pax6, Depdc7, Rtn4rl2, Zfp618,
Dram1, Kctd8, Gm16793, Cntn4, A730056A06Rik, Sfmbt1, Cacna1b, Gcgr, Cabp7, Lrrk1, AI314831, Dlx4, Ttbk1, 2700069I18Rik, Foxp2, Shh, Npbwr1, Ephx3, Phox2a, 9530036O11Rik, Usp35, Nrp1, Lmx1a, Chd5, Ebf4,
Slc4a4, Ret, Pogk, Slc7a2, Tfap2b, Tmem132d, Tcf21, Hoxd8, Plcl2, Dll4, Rapgef4, Grid2, Rasgrp1, Gata5os, D430041D05Rik, Camk2n2, Mdfi, Tshz1, Stac, Boc, Col13a1, Slc60a1, Rasgrf2, Gm11240, Mtnr1b,
Creb3l1, 4932441J04Rik, Bcl11b, Dok7, Ripply2, Mir219a-2, Plk2, Gprc5b, Plekho1, Kcna6, Pcdha3, Gpr101, Cyp4v3, Galnt16, Skor1, Prkag2, Dmgdh, Scnn1g, Plcb1, Ppp4r4, Meis1, Ntn1, Flrt2, Elfn2, Htra4,
Hoxd4, P4ha2, Irak3, Smc1b, Dscam, Popdc1, Rgl1, Zfp467, Gm10584, Nsg1, Wnk4, Mir615, Pcnx2, Tpbgl, Satb1, Nkx2-2, Stard13, A930012L18Rik, Sorcs2, Lrfn5, Heg1, Mir1895, Mir9-2hg, Spata31e2, Fhl2,
Spock1, Reno1, Arx, Zfp385b, Pth2, Cxcl16, Frzb, Esx1, Bend4, Wnt10a, Adamts15, Dgkg, Runx2, Ltbp2, Dusp15, Adcy8, Gpr156, Iqsec3, Foxl1, Stc2, Eomes, Hmgn3, Rap1gap, Lgals3, Irgm1,
Sim1, Col8a2, Vegfa, Lemd1, Slc47a2, Lhfpl3, Prkch, B3galnt1, Optn, Slc35d3, Gm9767, Osr2, Atp2b2, Apba2, Nebl, C130074G19Rik, Pantr1, Hpse2, Prtg, Mecom, Sema5b, Tmem151a, Lmo1, Henmt1, Mir3081,
Ttc39a, Gsx2, Lpar3, Hs3st5, Bmi1, Otop1, Hrh1, Hmx2, Rbm46, Sema7a, Hoxa2, Pcsk5, Ccno, Tmem108, Ube2e1, Slc8a3, Jph1, Col6a6, Igsf11, Gypc, Gsc, Osr1, Barx2, Ky, Gm5089,
Bcr, Ctnnd2, Bdnf, Mboat1, Skida1, Gria2, Myod1, Tpm2, Gfra2, Hsf4, Ttll8, Phospho1, Pcdhga4, Pcdhgb4, Ngf, A930004D18Rik, Mdga1, Srd5a2, Cpne7, Cdx2, Igfbp6, Gpr45, Kcnj8, Fndc3c1, Sp8,
Vldlr, Ndn, Papss2, Nefh, Gng12, 9030612E09Rik, Grk3, Mtcl2, T, Rxrg, Scn4b, Fstl4, Rfx4, Insm2, Grin1os, Dock10, Robo3, Drd2, Sik2, Fgf16, Ghsr, Peg12, Mir9-1, Phox2b, 9530059O14Rik,
Bean1, Kcnk6, Slc35g2, Stk32a, Mir5046, Pax6os1, Peli2, Ppp1r3g, 4933406I18Rik, Rbm11, Rarres1, Tmem178, Ppara, Vezf1, Gm20554, Sertad4, Grik3, Ankrd13b, Slc5a8, Grin3a, Rtbdn, Irf2, Stag3, Ago4, Ankrd34b,
Golim4, Dnajb3, Prokr2, Trim50, Fbln5, Gata5, Fam114a1, Nppc, Map6, Dlc1, Kcnh5, 9330158H04Rik, Unc80, 4930593A02Rik, Emx2os, 2810405F15Rik, Gucy1b1, Zfp362, Fev, Slc22a17, Tfap2d, Osbp2, Shank1, Ripply3, Igfbp4,
Sgcd, Apln, Magel2, Hoxb1, Dlx6os2, Pgm5, Igfbpl1, Grin2a, Cavin1, Atp8b1, 9430021M05Rik, Gpr50, Zdhhc14, Gxylt2, Lad1, 4930488L21Rik, Prkg2, Hr, Clstn2, Mir1901, Hoxa11os, Grp, Zhx2, Crispld2, Kbtbd13,
Fezf1, Rasl10b, Duox2, Mir208a, Trpc7, Trpm2, Plaat5, Lpl, Rapgefl1, Tmem100, Dok6, Tmem114, Mogat1, Pcdha4, Dmrt3, C130021I20Rik, Htr1f, Gpr149, Sertad4b, Il10ra, Hoxa3, Kbtbd12, Epb41l3, Lipg, Thrb, Galr1,
Anks1b, Plscr4, Eif4e3, Slc60a2-ps1, Rgl3, Zfp536, Clmp, Pcdh15, Klhl29, Ikzf3, Mapk11, Htr4, Scube1, Osmr, H1f4, Fbn2, Prmt8, Csgalnact1, Fndc5, Col27a1, Tent5a, Sertm1, Cib2, Cadm3, Hcn2,
Ust, D930007P13Rik, Mpped1, Gsx1, Cachd1, Hsf5, Faxc, Cpm, Fam124a, Nr2f2, Dtx1, Mroh5, St8sia5, Hmx3, Gnai1, Lox, Sstr1, BC005764, Gas6, Gpr85, Bhmt2, Emp2, Cadps, Nxph4, BC030500,
Msx1os, Sfrp1, Nos1ap, Plxnc1, Kcnj2, Lrrc38, Tac1, Ces1e, Trio, Sorcs3, Sycp1, Ppp3cc, Prdm1, Slc6a17, Efhd1, Nab2, Plxna4, Emilin3, Kcnj3, Ptpn18, Bcor, Scara3, Alkal2, Nfix, Lrrc75b,
Chst15, Hoxa13, Mixl1, Zic2, Scarf2, Shcbp1l, Dsc3, Hotair, Pde3b, Mcidas, Bmper, Uncx, Tril, Nkd2, Bcl2, Avpr1a, Frrs1l, Nbea, Neurl1b, Stxbp6, Fzd6, N28178, Kcnj6, Loxl2, Ano5,
Ubash3b, Rasgrf1, C1ql2, Slc13a5, Spon1, Vstm2b, Myrip, Hoxa11, Sncaip, Evx2, Gdpd5, Msx2, Hoxb3, Ptchd3, Epha3, Il27ra, Lef1, Glrb, Gp1bb, Pmp22, Adrb1, Hes7, Emx2, Hs3st4, D630045J12Rik,
Otulinl, Ccdc183, Ror1, Nxph1, Mir34b, Irf5, Nefl, Tmem150c, Zfp423, Mapt, Gnao1, Tbx20, Lhx9, Col19a1, Fam20a, Hes5, Slc5a5, Foxd3, Htra1, Prph, Astn2, Thsd7a, Paqr9, Fam20c, Dbx1,
Rprml, Add2, Ca4, Fgl1, Acan, Gm6277, Eva1c, Parp8, Cracdl, Atp12a, Ebf2, Stbd1, Prdm6, Pgr, Vax2, Pou3f1, Jdp2, En2, Pcdh11x, Mir1199, Tafa5, Npr3, Enpp1, Irx1, Gfra1,
Nrg2, Rnf227, Irx5, Adamts20, Foxo6, Moxd1, Adgrb2, Kcnd3, Inafm2, Zfp503, D630013N20Rik, Dchs1, Cd302, 1700022H16Rik, Kcna2, Lrat, Jak2, Dipk1c, Gpc5, Syt6, Efcc1, Zmat4, She, Bspry, 4930512B01Rik,
Hoxd12, Asic4, Hoxc12, Tnfaip2, Unc5b, Fignl2, Pxdc1, Eeig2, Hdgfl3, Bmp6, Elapor2, Pcdh10, Sgk3, Cdh6, Rasgef1c, Gpr37, Zbtb16, Pax5, Mir193b, Eif5a2, Fgf10, Foxe1, Cxcl12, Rasl10a, Gm53,
Cntn1, Tdrd6, Sox14, Camk4, Lgr5, Slc45a3, Foxl3, Adcy5, Rundc3b, Nrn1, Gata6, Inhbb, Zfp804a, 2610016A17Rik, Gnal, Otp, Fam78b, Dock8, Mast1, Otx2, Zbtb42, Gabra5, Gm11529, Tafa1, Atp2a3,
Zfhx3, Mir10b, Nkx2-1, 2810032G03Rik, Copz2, Gpr26, Degs2, Arhgef5, Flnc, 3110039M20Rik, Kbtbd11, Slc6a4, 1700012D01Rik, Aatk, Nkx1-2, Tnrc18, Csmd1, Cntln, Grem1, Lypd1, Ppp1r1b, Antxr2, Cebpd, Map3k15, Zbtb46,
Suox, Arhgap33, Gm12185, Kcnd3os, Fam184b, Sox1ot, Chrna3, Prex2, Lrfn2, Zdhhc22, Hapstr2, Wnt7b, Slc25a33, Adamtsl3, Ryr2, Tnfrsf1b, Abcc8, Kcnk3, A230077H06Rik, B3gat2, Grin2b, Slc9a7, Nkain3, 4933421O10Rik, Robo2,
Cdh13, Mir152, Tbx1, Tmem215, Meox2, Sync, Chrm4, Gm16702, Hoxc9, Efna5, Slc16a2, Doc2b, Hcrtr1, Itga9, Drd5, Gad1, Npy5r, Dennd11, Celf6, Pax1, Gata2, Hfm1, Tgfbr1, Nr3c1, Tgfbr2,
Plk5, Rai1, Rhbdl3, Slit3, Vsx1, Psd2, Satb2, Kcns3, Plaat1, Clmn, Vgll2, Dmrt1, Plcl1, Sh3pxd2b, Prss12, Mmp25, Coch, Atp11a, Pou3f3, Mpp3, Tpm1, Rfx6, Sv2c, Alx4, Elovl3,
Ephb1, Crtac1, Cobll1, Trim62, Fgf8, Ush1g, Pdx1, Nhlh2, Terb2, Lrrc4c, Sox6, Fgfrl1, Lypd6b, Mei1, Piezo2, Fam171a2, Ptpru, Vat1l, Ar, Ctdspl, Sntg1, A730020E08Rik, Gm11110, Hdac2, Slc16a12,
Lfng, Lbh, Nr2f1, Tfap2c, Nr2f1os, Obscn, Chrm3, Irx4, Hoxb2, Lin7a, Ntng1, Mfhas1, A930011G23Rik, Fli1, F3, Tec, Nr4a3, Gm16551, Tesc, Apcdd1, Nkx3-2, Cacna1i, Coro2a, Fam78a, Hnf1b, Parp12,
Hoxa1, Pcdh18, Hs3st2, Pcsk2os1, Galnt6, Pou4f3, Tafa3, Thsd7b, Zfp9, Chst3, Mir203, Prss23, Adora2a, Kcng3, Bcorl1, Grin3b, Sel1l3, Tbx4, Nacc2, Rai2, Kcnd2, Popdc3, C2cd4a, Foxl2, Sobp,
Samd5, Col4a4, Clxn, Ppp2r2c, Sox17, Arg2, Rspo3, Dpp10, Thpo, Ca11, Nrk, Tnxb, Esyt3, Gm266, Igsf21, Syt10, Sntb1, Spock3, Wscd1, Aadacl4fm4, Pthlh, Fam131c, Ace, Twist2, Fa2h,
P2ry1, Foxf2, Il1rapl2, Try4, Reln, Unc5a, Ca7, 5930403L14Rik, Mesp2, Prkce, Susd5, 1110032F04Rik, Col4a2, Rftn1, Comp, En1, Cacng4, Tlx2, Osbpl6, A330032B11Rik, Fam131b, Tmem98, Nptx1, Mir34c, Syt2,
Tmc7, Cacna2d1, Sdc3, Chsy3, Fxyd7, Tox3, Nfe2l3, Fst, Jhy, Sall3, Esrrg, Plagl1, Col4a1, Rnf217, Dapk2, Podn, Adcyap1, Ncam1, Six3, Gm9899, Crmp1, Col12a1, Sox9, Grm6, Cacng3,
Rassf5, Ikzf1, Crhbp, Lrrc73, Skap1, Ccdc3, Klrg2, Itpkb, Prkg1, Hoxb9, Pde3a, Slc35f3, Greb1l, Emx1, Ptf1a, Smad9, Hand1, Ankrd33b, Col2a1, Adra2c, Spaca1, Nipal2, Tnf, Tns1, Egfr,
Rin3, Il20ra, Rtn4rl1, Bmp1, Kcnh3, Cd34, Msrb3, Dnmt3a, Zhx3, Gldn, Arhgdig, Gm6116, Ptprm, Sim2, 9330179D12Rik, Pcdh8, L3mbtl4, Vgf, Pdzrn3, Lrmda, 4933433F19Rik, Negr1, Slc6a2, Mir10a, Gata3un,
Zdhhc2, Sh3rf3, Mrc1, B230323A14Rik, Jakmip3, Sh2d4a, Lrrfip1, Fndc4, Gabrg3, Syt7, Cdkn2a, Cnih3, Tdrkh, Nuak2, Mira, Sack1f, Pls1, Qrfprl, Acot5, Wnt4, Septin3, Smim43, Npas2, Hoxa9, Grm3,
Cnmd, Eya2, Casp7, Rprm, Hoxd3, Prkcb, Gm13889, Cav1, Slco3a1, 3110082J24Rik, Crlf1, Gjd2, Abca5, Shc2, Shisa2, Nol3, Elovl4, Kcnq5, Tbx2, Efnb2, Micall2, Zfp629, Nol4, Fam174b, Ripor2,
Foxb1, Arhgap20, Slc34a2, D430036J16Rik, Wnt1, Steap4, Vax2os, Hoxa7, Garem2, Adra1d, 3830403N18Rik, Tmod1, Commd3, Col4a3, Atoh8, Ebf1, Mfsd6, Cdh8, Man1a, Vstm2l, Lelp1, MIR193, Mamld1, Ccdc69, Pstpip2,
Cacna1g, Nalf1, Pappa, Fbxl7, Adra1a, Slc39a8, Pak5, Sez6l, Boll, Jazf1, Ctif, Stox1, Ank1, AI848285, Abcg4, Thy1, Rnf144a, Acot4, Rgs17, Bhlhe22, Mir129-2, Rpl10l, Wnt2, Cfap65, Pitx2,
Gng11, St6gal2, Flt3, Duoxa2, Fbxo32, Enpp6, Cited1, Gm11762, Prrx2, Fosl2, Dcaf12l2, Glis1, Gpr27, Dlx1as, P3h2, Fbln7, Ntn4, Gm9962, Stx17, Trpc5, Kcnc4, Kank4, Epb41l4b, Zfp316, Bhlhe41,
Dock3, Cntnap1, Fbxo39, C1ql3, Nin, Nfic, Rxra, Gabrb1, Mmp28, Tmem59l, Zfpm2, Ntsr1, Adra1b, Hmx1, Hoxd13, Ch25h, Alk, Onecut3, Arhgap29, Slc30a4, Gjb6, Zfp821, Smarcd3, Slc17a7, Kcna7,
Mir124-2hg, Chst2, 9230105E05Rik, Gpr25, Slc1a6, Deup1, 2900005J15Rik, Msx3, 4930570G19Rik, Cacng2, Klf14, H2-K2, Slc22a15, Fgf9, Nr2e1, Bhlhe23, Tent5c, Mir124a-2, Zpbp2, Taf7l, Adcy7, Bnc1, Asic2, Dach1, Mir574, Nrg3,
Sfta3, Rem1, Cbx4, Mmp24, Adcy6, Prok2, Rab31, Gm10649, Ralyl, Gsg1l, Hand2, Npy1r, Lepr, Hoxd9, Shox2, Krtap9-1, Hoxb6, Dlx6os1, Psmb8, Pax2, Susd1, Cacnb2, Megf11, Wnt3a, Tmem74b,
E130201H02Rik, Snx22, Entrep2, Dbndd2, Ednra, Usp25, Pakap, Tub, Tmem132e, Insyn1, Fibcd1, Gm6213, Mpdz, Cnksr2, Slc12a5, Lgi2, Foxi3, Ano3, Nhsl2, Kremen2, Homer2, Cpd, Ccer1, Fam53b, D030025P21Rik, Igf2bp2,
Rasef, Foxa2, Nectin1, Slc30a10, Pcdh9, Pfdn4, Rabl6, Adgrl3, AI606473, Ovol2, Mdga2, Adgrb3, Pou3f2, Tnip2, Pde4a, Npy2r, Cacna1e, Pcsk9, Pdzrn4, Slc6a20a, Ido1, Elapor1, Dnaja4, Cdkn2c, Cx3cl1,
Gdf10, Egr3, Gyg1, Rasd1, Hpse, Myo5b, Chrna4, Pitpnm3, Rgs6, Nkx2-2os, Asxl3, Hivep2, Ferd3l, Wnt5a, Kl, Caskin1, Chrd, Trpc6, Col26a1, Disc1, Cxcl14, Mir375, Onecut2, Traf5, Slc25a48,
Kcnq3, Six1, Gm10190, Crhr1, Miat, Adamts19, Wt1, Hrk, Jph3, Snai1, Dsp, Mlf1, Gjd2os, Pdgfb, Dlk2, Baiap2l1, Hs3st6, Pcdhac1, Timp2, Egln1, Ptpre, Nkx2-4, Gsdma2, Slc7a10, Flt1,
Rrad, Slc6a11, Grm7, Nol4l, Fut4, Aldh1a3, Gm5069, Ly6h, Cdk14, Hoxaas3, Amigo2, Nell1, Irf8, Crabp1, Dpysl4, Or51a7, Tbc1d30, Gdnf, Kcnma1, Zeb2, Hpca, Ifnlr1, Dmrt2, Rspo1, Rspo2,
Tulp1, Ppp1r36, Kcnj10, Mycs, Nefm, Lurap1, Tex11, Tmem229b, Kcnc2, Hey2, Lbx2, Mir196a-2, Gabra2, Slc26a4, Pld5, Kirrel3, Alkal1, Unc5d, Bend7, Wnt11, Chrdl2, Steap1, Kcnj4, AU022754, Adamts8,
Pcdh7, Chrm2, Ptpro, Dpp6, Pard6g, Barhl2, Tmem229a, Chst11, Galnt17, Calcr, Gabra4, Bace2, Pcdh17, Septin5, Cdh10, Trank1, Dscaml1, Tshz2, Ptx3, Stk39, Kif19a, Rbp4, Pcdh1, Neto1, Ptger4,
Elp2, Kcnj5, Rab11fip4, Arid3c, Ptprs, Nav1, Epha6, Pom121l12, Gm7854, Glis3, Galnt14, Slc32a1, Adcy1, Clvs2, Zdhhc23, Abca1, Dlk1, Lyn, Wbp2nl, Sgpp1, Rcsd1, Grm2, Wnt9b, Syne2, Mctp1,
Mcub, Coro6, Fosl1, Elavl3, Vipr1, S100a8, Igfn1, Setbp1, Cys1, Marchf11, Sptbn4, Gm4872, Calb2, Fads3, Cacnb4, Slc47a1, Cd83, Adap2, Gm14207, Slc39a6, Dlx4os, Moxd2, Meioc, Hoxb4, Trim44,
Wscd2, Rgcc, Aebp1, Ptprb, Dusp26, Sfrp5, Ddn, Oprd1, Kndc1, Nab1, Hhex, Galnt12, Mael, Gipc3, Shisa3, Asic1, Pou4f1, Lhx1, Hpcal1, Prdm16, Gm16998, Ptchd4, Irx2, Gbx1, Zfp791,
Serf1, Amfr, Has3, Tifa, Vopp1, Nkx6-1, Arfgef1, Acvr1c, Foxd4, Sp140l2, Sypl2, Chsy1, Tnfrsf11a, Kcnmb4, Helt, Tbx21, Rbm46os, Gm10636, Daam2
